# Elevated hepatic transaminases

Organism: Homo sapiens
Source: Enrichr library DisGeNET
Set type: genes associated with a disease
Resource: https://www.disgenet.org

Genes (118):
- TCF4 (transcription factor 4)
- CFAP418 (cilia and flagella associated protein 418)
- TNFRSF13C (TNF receptor superfamily member 13C)
- ADA2 (adenosine deaminase 2)
- PHKA2 (phosphorylase kinase regulatory subunit alpha 2)
- FAH (fumarylacetoacetate hydrolase)
- CPT1A (carnitine palmitoyltransferase 1A)
- ERCC4 (ERCC excision repair 4, endonuclease catalytic subunit)
- DCDC2 (doublecortin domain containing 2)
- JAK2 (Janus kinase 2)
- TNFRSF13B (TNF receptor superfamily member 13B)
- BSCL2 (BSCL2 lipid droplet biogenesis associated, seipin)
- TREX1 (three prime repair exonuclease 1)
- COG4 (component of oligomeric golgi complex 4)
- PEX19 (peroxisomal biogenesis factor 19)
- BCS1L (BCS1 ubiquinol-cytochrome c reductase complex chaperone)
- DLD (dihydrolipoamide dehydrogenase)
- PSMB8 (proteasome 20S subunit beta 8)
- CAVIN1 (caveolae associated protein 1)
- RNASEH2A (ribonuclease H2 subunit A)
- HSD3B7 (hydroxy-delta-5-steroid dehydrogenase, 3 beta- and steroid delta-isomerase 7)
- GPD1 (glycerol-3-phosphate dehydrogenase 1)
- ALMS1 (ALMS1 centrosome and basal body associated protein)
- SERPINA1 (serpin family A member 1)
- POLG (DNA polymerase gamma, catalytic subunit)
- SRD5A3 (steroid 5 alpha-reductase 3)
- DMD (dystrophin)
- MARS1 (methionyl-tRNA synthetase 1)
- RNASEH2C (ribonuclease H2 subunit C)
- AMACR (alpha-methylacyl-CoA racemase)
- STEAP3 (STEAP3 metalloreductase)
- VPS33B (VPS33B late endosome and lysosome associated)
- PHKG2 (phosphorylase kinase catalytic subunit gamma 2)
- HNF1B (HNF1 homeobox B)
- TYMP (thymidine phosphorylase)
- ATP6AP1 (ATPase H+ transporting accessory protein 1)
- OCLN (occludin)
- SLC25A13 (solute carrier family 25 member 13)
- ABCB4 (ATP binding cassette subfamily B member 4)
- SLC25A20 (solute carrier family 25 member 20)
- F5 (coagulation factor V)
- ATM (ATM serine/threonine kinase)
- CYP7B1 (cytochrome P450 family 7 subfamily B member 1)
- G6PC1 (glucose-6-phosphatase catalytic subunit 1)
- DDOST (dolichyl-diphosphooligosaccharide--protein glycosyltransferase non-catalytic subunit)
- SLC22A5 (solute carrier family 22 member 5)
- HNF1A (HNF1 homeobox A)
- DPM3 (dolichyl-phosphate mannosyltransferase subunit 3, regulatory)
- ALDOB (aldolase, fructose-bisphosphate B)
- COG2 (component of oligomeric golgi complex 2)
- TNFSF12 (TNF superfamily member 12)
- TMEM67 (transmembrane protein 67)
- ACOX1 (acyl-CoA oxidase 1)
- IFT172 (intraflagellar transport 172)
- CR2 (complement C3d receptor 2)
- HJV (hemojuvelin BMP co-receptor)
- TMEM165 (transmembrane protein 165)
- MVK (mevalonate kinase)
- EIF2AK3 (eukaryotic translation initiation factor 2 alpha kinase 3)
- SBDS (SBDS ribosome maturation factor)
- MRPS16 (mitochondrial ribosomal protein S16)
- GPR35 (G protein-coupled receptor 35)
- HADHB (hydroxyacyl-CoA dehydrogenase trifunctional multienzyme complex subunit beta)
- GNMT (glycine N-methyltransferase)
- HADH (hydroxyacyl-CoA dehydrogenase)
- DGUOK (deoxyguanosine kinase)
- MRPL3 (mitochondrial ribosomal protein L3)
- AGL (amylo-alpha-1,6-glucosidase and 4-alpha-glucanotransferase)
- AKR1D1 (aldo-keto reductase family 1 member D1)
- CD81 (CD81 molecule)
- MST1 (macrophage stimulating 1)
- HAMP (hepcidin antimicrobial peptide)
- TFAM (transcription factor A, mitochondrial)
- CC2D2A (coiled-coil and C2 domain containing 2A)
- CYC1 (cytochrome c1)
- ATP7B (ATPase copper transporting beta)
- AGPAT2 (1-acylglycerol-3-phosphate O-acyltransferase 2)
- HSD17B4 (hydroxysteroid 17-beta dehydrogenase 4)
- CPT2 (carnitine palmitoyltransferase 2)
- VIPAS39 (VPS33B interacting protein, apical-basolateral polarity regulator, spe-39 homolog)
- RRM2B (ribonucleotide reductase regulatory TP53 inducible subunit M2B)
- ABCD3 (ATP binding cassette subfamily D member 3)
- HNF4A (hepatocyte nuclear factor 4 alpha)
- ADK (adenosine kinase)
- HFE (homeostatic iron regulator)
- SAR1B (secretion associated Ras related GTPase 1B)
- TFR2 (transferrin receptor 2)
- LBR (lamin B receptor)
- PMM2 (phosphomannomutase 2)
- GLRX5 (glutaredoxin 5)
- LARS1 (leucyl-tRNA synthetase 1)
- INPP5E (inositol polyphosphate-5-phosphatase E)
- TRMT10C (tRNA methyltransferase 10C, mitochondrial RNase P subunit)
- SLC30A10 (solute carrier family 30 member 10)
- ACADM (acyl-CoA dehydrogenase medium chain)
- ICOS (inducible T cell costimulator)
- SLC37A4 (solute carrier family 37 member 4)
- RPGRIP1L (RPGRIP1 like)
- JAG1 (jagged canonical Notch ligand 1)
- PRKCD (protein kinase C delta)
- MS4A1 (membrane spanning 4-domains A1)
- NFKB1 (nuclear factor kappa B subunit 1)
- TYR (tyrosinase)
- LIPT1 (lipoyltransferase 1)
- ACAD9 (acyl-CoA dehydrogenase family member 9)
- NR1H4 (nuclear receptor subfamily 1 group H member 4)
- HADHA (hydroxyacyl-CoA dehydrogenase trifunctional multienzyme complex subunit alpha)
- NFKB2 (nuclear factor kappa B subunit 2)
- TRMU (tRNA mitochondrial 2-thiouridylase)
- PNPLA2 (patatin like domain 2, triacylglycerol lipase)
- MPV17 (mitochondrial inner membrane protein MPV17)
- DPM1 (dolichyl-phosphate mannosyltransferase subunit 1, catalytic)
- CD19 (CD19 molecule)
- GNE (glucosamine (UDP-N-acetyl)-2-epimerase/N-acetylmannosamine kinase)
- POLD1 (DNA polymerase delta 1, catalytic subunit)
- TANGO2 (transport and golgi organization 2 homolog)
- PEX13 (peroxisomal biogenesis factor 13)
- MRPL44 (mitochondrial ribosomal protein L44)
